# CD19+ BCells(neg. sel.)

Organism: Homo sapiens
Source: Enrichr library Human Gene Atlas
Set type: genes expressed above or below average in a tissue or tissue sample
Resource: http://biogps.org/downloads/

Genes (412):
FXYD5, NSA2, ATP2A3, KMO, OR4D2, TINF2, TFEB, NUP42, H3-3B, ZCCHC7, NIBAN3, PWP1, HVCN1, RBBP6, KIAA0040, PHTF2, CHMP7, EAF2, ARID4B, HMGN4, FCRLA, LOC100288387, CGRRF1, PTPN1, SIGLEC10,
RPL35A, CALHM6, COX4I1, MORC3, SEZ6, PHF11, SNX3, BBX, QRSL1, VAV2, WTAP, H2AC8, INTS15, ZRSR2, TLR10, ITPA, SF3A1, RAP2C, ICOSLG, PIGC, FCHSD2, ABCB4, ADAM19, OTUD1, UVRAG,
CHD7, C1orf50, LCN10, REXO4, HLA-DOB, RWDD3, ZNF24, ZNF136, FAM107B, BEND5, CEPT1, MIOS, TTF1, RPS6KA5, EIF2AK3, PLEKHO1, WDR48, CNN2, DRAM2, TNFRSF13C, LYRM1, DOP1B, ABLIM1, LTB, ADK,
CCDC12, GUCD1, SP140L, NKAP, MCM9, CD19, SMAP2, CLCF1, IGHA1, TMEM154, PPP1R2, LYPLAL1, VCPKMT, CIITA, ZSCAN16, ISG20, LSM14A, HLA-DQA1, GNG7, ZKSCAN5, RUBCNL, BIRC3, NCOA3, LY86, SIRT1,
PHYKPL, TIGD1, MARCHF1, ZNF844, RPF1, HRK, ZNF518B, PRKD3, WWC3, ZNF430, GABPB1, CAPN12, SCYL3, CDC40, ORAI2, DCLRE1C, KCNG1, PCIF1, RRP8, SP110, CLASRP, SNRNP27, TRAPPC2, PIM3, CLK4,
ITSN2, COX7C, KLHL20, GCNT1, ARL14EP, MBD4, ING3, DPH5, SMARCB1, ELOVL5, HLA-DMA, ZHX2, CD37, ALKBH1, IFI16, SP100, TOMM20, MSL2, KPNA5, RHBDF2, NSMCE3, CXCR4, CCR6, ALG13, POU2F2,
ZNF586, RAD17, BLOC1S4, SMAD3, BCL7A, RHOQ, LOC642236, WAC, TMEM243, FCER2, ZNF22, IGHM, MED17, CCDC97, ZNF395, KBTBD4, BANK1, CDCA7L, FAM30A, CD180, NFATC1, SESTD1, BTK, RBMX2, YY1,
MTSS1, ARHGEF18, HLA-DMB, TESK2, COL4A3, ZNF263, PLEKHF2, C15orf40, ARF6, AMPD3, AIDA, MALT1, NT5E, TBC1D22A, DUSP12, ARMH3, GGA2, AIM2, BAZ2A, IGBP1, SEMA4B, EAPP, MAP4K4, INPP5D, TRAF5,
BAX, CSNK1G3, EZR, CD83, DUS2, ANKRD12, PPP1R12A, NUP88, ING4, GPR132, RPS21, HLA-DPA1, BTG1, DMAC2, SWAP70, ESF1, UBE2D2, TTC9, ZEB1, LIMD2, CCNG2, USF2, RTN4IP1, HELQ, UBXN1,
MED22, KDM4B, TCL1A, LOC100129250, CHMP2B, PIBF1, CARD9, METTL8, LSM10, KMT2E, ADAM28, KRCC1, MAP3K14, HHEX, ZNF383, SYK, AIMP1, SNHG12, FCRL3, SSU72, IGHD, FOXO1, FCRL1, SF3A2, TRAK1,
FCMR, MYOM3, MS4A1, AFG2B, GPR18, RP9, KDM2B, IRAK1BP1, MAP4K1, MITD1, ACBD3, TMEM156, VMA22, ANKRD13A, ATOSA, DGUOK, UTP23, RPS26, TNFRSF10A, RCSD1, HDAC9, CD69, METTL18, STAP1, ZMYM2,
GIT2, FAM53B, TGIF2, P2RY10, HLA-DRA, ING1, PDE4B, ARHGAP15, PPIG, NFX1, PRKD2, BLK, GMEB2, CD22, AFF3, SNX2, ZNF32, KLHL36, PIAS1, PARP12, KDM4C, PAX5, PPCS, SP140, PXK,
CD79A, STX7, HNRNPDL, CD79B, LONRF1, RFX5, PMS2P1, SYPL1, TBC1D5, RNF126, ST6GAL1, PAPOLA, FLI1, ZBTB5, RHBDD1, PHACTR1, LBH, UXT, NGDN, FCRL5, PIK3CA, RABEP2, TIMM9, SH3BP5, ZNF274,
CD72, TAMM41, MGC11314, IL4R, FRG1, TRIM38, MCUB, PNOC, USP28, TP53INP1, PRDM4, KLHL24, TAF7, TNFAIP8, KANSL2, ZDHHC21, DNAJC16, TMEM134, PRDM2, VPREB3, MTF2, PIK3C2B, PPP3CC, IFT57, PLPP5,
TLK1, REL, HEMK1, POU2AF1, RRAGC, ZNF318, NCK2, OSBPL10, PLEKHG1, SGSM3, EBAG9, SAV1, TRMT61B, LARGE2, FLAD1, POLM, ZNF688, WASHC4, CCDC174, TRA2B, MGC87042, SEL1L3, PLEKHA2, CNTNAP2, IGHG3,
SLC38A11, CXCR5, ZNF791, DDX27, CCNQ, JMJD1C, ADPRM, PIP4P1, DGKD, ZBTB24, HLA-DQB1, CD52, FCRL2, RSRC1, TTC27, FOXP1, ZNF678, KRABD4, RNF113A, FSAF1, UTP3, ITPR1, PMS2P2, CARD11, BCL2,
SMPD2, NUDT18, PSPC1, PRKCB, ZBTB35, P2RX5, JUND, RSAD1, ANKRD49, IL7, APRT, RASGRP3
